Gene set: sclc21h
Species: Homo sapiens
Database: Harmonizome dataset HPA Cell Line Gene Expression Profiles
Description: disease: carcinoma, small cell (Cell Line Ontology, CLO_0008972)
Set type: cell line
Association: gene-cell line associations by differential expression of gene across cell lines
Measurement: gene expression by RNA-seq

High expression (1706):
B3GAT2, GRIN3A, CDKAL1, GNRH1, CLDN5, NHLH1, KCNS2, ANKS1A, MANEAL, KLHL2, TCP10L, TMEM151B, CRYBG3, GGACT, C14orf93, C1QL3, OTUD7A, ARL6, UBE2J2, SPATA31H1, TBC1D24, SSTR2, MTMR7, DCTN6, CHAD,
VWA5B2, SLC25A22, DYNLT1, B3GALT6, DCUN1D2, FAM184B, MYADML2, SAYSD1, PHF20L1, CAMK2B, TTC9B, KCNK7, WDR86, ZNF664, GPR62, NAALADL1, NPHP4, RFX2, MAST1, GRM2, SCRT1, CCDC87, HEPACAM2, DCTN4, GRK4,
GNG3, EYS, KCND3, PARP6, CHD5, PAQR3, DLL4, PLEKHJ1, PLPP6, TIGD2, CHRM4, TXNDC16, AGAP1, TMEM151A, IFT70B, STRIP1, AARS2, LPGAT1, CFAP298, SPOCK2, DISP2, SYP, HPCA, UNC5A, ECT2L,
PLEKHM3, FANCF, RPRD1A, CIPC, ATP6V1G2, NAPB, ATXN7L3B, MEAF6, ZBTB33, HNRNPA0, SEZ6, H2AC15, MYT1L, KCTD16, CELF4, RUNDC3A, SERF1A, GPRIN1, FAM182B, TRIM67, CDH24, TMCC2, SRCIN1, WRNIP1, KCNT1,
TBCC, EXOC3L1, TLCD3B, ATOH7, BSN, LDB3, CDK5R1, KCNIP4, TMPRSS6, CEP97, SHF, KLC1, RAB3A, EFCAB7, DNAAF2, TEX9, ARMC2, SV2B, DOP1A, RXYLT1, ZNF764, ZNF76, C1orf53, STXBP1, PAIP2B,
DUSP8, MATCAP2, ASRGL1, UQCC6, CFAP184, ATP6V0E2, MEP1B, CILK1, CCDC157, RABL6, MUC6, RPGRIP1L, SERF1B, TTBK1, DOC2A, CACNB2, USH2A, TSPYL4, PMFBP1, TNKS, PPP1R1B, GRM4, NSMF, CACNA1A, KATNB1,
KIF5C, CCNP, TPPP, NAP1L4, TBC1D32, ESYT3, ERI3, IFT140, MARK4, DPF1, CBLN1, NAIP, BRPF3, OSCP1, KBTBD4, ATXN7L2, TMOD2, CDK5R2, PCDHB4, TNPO2, RBFOX3, DXO, CALM1, HECW2, SS18L1,
KCNK3, TUBGCP4, ZNF627, CCDC154, MAPT, NAPG, CABP7, TMEM145, SYNGR4, CLVS1, LNX2, SLC8A2, SCAMP5, CCDC150, TRIM36, MBD3, PANK4, SCAPER, CHRNB2, PHOSPHO2, THSD7B, TP53BP1, FAM13A, HRAS, ALPL,
NPPA, CNIH2, SCG3, SGPP2, CPLX1, KIF1A, CLYBL, IFT70A, MED27, FAM53A, ACYP1, MEGF11, BSDC1, PSD, FBXO21, CDK20, MAEA, NCAN, TMEM198, EML6, CUTA, CAMSAP1, AANAT, PRELID3A, PACRGL,
RCAN3, PCDHA9, CAVIN4, PLCH2, KCNK9, JUND, KLC2, MDH1B, SYN1, KLHL25, ZIC5, MYT1, TMEM181, GNAO1, MTURN, NAA40, RPS6KL1, LRRTM2, MBIP, KIF3A, NTN3, FANCL, PGAP1, GNMT, FAAP20,
ACSL6, EPC2, DLGAP3, PCDHGB3, AGTPBP1, CAPN10, CHGB, KDM1A, NME9, RERE, ARL13B, SAXO5, DCTN2, SNAPC3, NDRG4, AGPAT5, NPC1L1, AJM1, CCP110, ATP6V1A, POLR2K, TUBA1A, EME2, MAPK8IP1, GFOD2,
NSG1, CMIP, FBXL22, AHDC1, CCDC78, SCG2, ZNF778, KMT5C, ANKRD54, GADD45G, SUGP2, ACLY, CHGA, FSD1L, ZNF770, RPP38-DT, MAP6, CHRNB4, PACS2, ZNF821, ZCCHC14, YWHAH, CCDC93, PCGF3, ATP13A4,
PREPL, MNS1, KANSL3, CCNI, NPW, RUFY3, ZDHHC23, CDH12, PCDHGA6, DAPL1, ANKS1B, TUBB2B, TNNC2, SMKR1, FAM27E2, TMEM121B, KLHL8, GNAZ, CLDN9, FBLL1, TMEM120B, TUBA8, RCOR2, CEL, SHC2,
POP1, ZBTB11, HEATR4, PRDM8, UNC13A, CUX2, SCAMP1, AP5M1, SEC14L5, PCMTD2, CNOT7, C12orf76, H3C6, HSF2, RFX3, PDXP, MRPL42, TBR1, CFAP61, APOL4, JPH4, TCEAL5, CASZ1, RGPD6, CYB5R5,
MAPK8, EFHC1, PRPH, TMEM129, LZTS3, SUSD4, CRY1, DDC, MRPS6, PPP1R10, KIAA0408, CBFA2T2, FXYD6, CEND1, RALGAPA2, ZSCAN16, UNC79, XKR7, FZD3, MTX2, TMEM14A, CHRNA3, PDZD7, BIVM, KPTN,
PDE1A, FNDC5, ZNF385C, NECAB2, ADARB1, SLC24A4, ATG4D, DMWD, CARMIL3, KIF1B, GCHFR, ANKRD13B, MAPK8IP2, NEURL1, STX1A, MTA1, RFX1, GFM2, SOCS7, OPRL1, PLD6, ACAP3, TMEM163, ZNF19, GLS2,
CCDC148, RNF41, THTPA, ABLIM2, NMNAT2, RAP1GAP, CEP104, ATL1, CDC37L1, TMEM150C, CNNM4, PDE2A, PPP1R36, FSTL4, CDRT15P3, ZIC2, CKM, STK39, RTN1, GPAT2, FAM120AOS, RAPGEF6, FOXK2, PATZ1, SLC25A25,
PCNP, AP3B2, AP2A2, TNFRSF11A, SARM1, RIMBP2, BRSK2, RNF8, CLSTN2, SDF4, ZXDC, KLKB1, TRIM9, HOMER2, THBS3, GTF3C4, FAM234B, SMPD3, ATP1A3, C19orf73, TSNARE1, GCK, ZNF785, ARF5, TMEM74,
KCNE2, ACTR3B, STK25, TRIM37, PCSK1, HYDIN, ARL16, SLC35E2A, IQCC, CACNA2D2, LRRC49, CPLX2, TIGD3, KCNJ9, GATD1, GDAP1L1, TAFA2, PICK1, SPTBN4, DEMA1, FANCC, NAPA, BICRAL, MTRFR, PPP3CA,
GPBAR1, GIPR, CCDC30, ELAVL2, STXBP5L, RALGDS, KCNK12, PUSL1, CNNM3, ZBED8, RIMS2, CHD7, PHF2, RUNDC3B, HLF, THAP8, ONECUT2, BEND3, ZNF429, CEBPG, GNA11, ARHGEF4, TMEM178A, DLEC1, SPTBN5,
BRD3, SDHAF1, CAMKV, PKIB, CRACD, ZNF34, C2orf81, PRSS53, ZSWIM5, MTCL1, C2orf15, NACAD, ATP11A, PKP4, RIMS4, ZNF713, FOXO6, ELOA, NAT14, ZFP90, NIPSNAP1, TDRD9, GRIN2C, ARC, ZNF324B,
FAM131B, SLC35E2B, GTF2A1, CNTNAP2, FBXO9, CAMK2A, BCAT2, FSD1, ZNF74, IFT122, ADPRHL1, CELF5, GNG4, STAMBP, TP53I11, ST18, SLC7A1, HSDL2-AS1, PTPRN, PRR19, CEP68, APC2, NOS2, UNC80, GDI1,
SEPTIN3, LINC01560, BSCL2, ZKSCAN1, TOLLIP, MTX3, FTO, CACNA1B, NUDCD2, KCNIP2, KLHL31, AMIGO1, FAM86B1, GDPD1, IL12RB2, C16orf46, SRD5A1, KIAA0513, TMED6, KIAA2013, KLHL17, FBXO31, XPO6, METTL4, PPP2CB,
GJC2, MAP2, KLHDC2, E2F1, COX6B2, PPP1R37, LONRF1, WDTC1, CYP17A1, HSPA2, FUZ, EYA2, IGSF9B, RTBDN, KCNC1, DAND5, SYT13, RC3H2, PIWIL2, PDPK1, PXMP2, KLHDC3, IPO13, RNF112, ZNRF3,
CAMKK2, CLBA1, KIAA0319, SBK1, MRAP2, SOCS4, ZBED11, MTCH1, GRIA4, SKI, RIC8B, UBXN11, GKAP1, TMEM222, AMN1, CCDC40, PCCA, KIF5A, ST7, RAPGEF5, WDR25, UCKL1, LARP1B, FAM171A2, SCN3B,
KIAA1614, KHDC1, SCLT1, C3orf70, SMARCB1, FAM117B, UBN2, ZBTB18, BOD1, MEX3A, NOXO1, ALX3, XPO5, CNTN1, SNCB, HS6ST1, MOAP1, TRMT10C, WDR35, FAM86B2, C8orf76, SPATA31J1, EMILIN3, RAB26, ANKRD65,
NELL2, GPR153, EBF3, CPE, C7, CLIP3, PSMG4, SNX22, MLST8, FAM222A, AKT2, DLL3, C15orf62, CAPN9, MAFA, RNF32-DT, TNRC6B, DRD2, ADGRL1, RCAN2, AK3, CCDC88C, KLF16, LCMT2, PSD2,
WNT4, ZNF346, RNPS1, BTBD9, MAP7D2, SHISA9, GNB1, RALA, PRR7, RASGEF1C, SLC17A7, HECTD4, PODXL2, SENP8, RIOX2, INA, SH3GL2, ZNF623, PTOV1, KLHL28, CAMK2N2, GRM8, KIF6, SRPK3, ZNF397,
CEP89, DNAAF8, BRF1, DNAJC25-GNG10, ST8SIA5, DUS1L, SORD, ZSCAN30, TMEFF1, TTL, CBY1, RGPD8, AGO1, NLN, CDIPT, C1QL1, FAM187A, DEDD2, C8orf82, ZHX1, MAML3, ZNF195, KCNT2, PHF8, CAMTA1,
EEIG2, PAQR4, SMIM8, POU4F3, B4GALT5, UBE2V2, KCNJ4, YPEL1, NECAB3, STRC, MYC, SLC33A2, AGBL3, LIFR, MSANTD1, CCDC110, SIX2, C2CD4A, LSMEM1, CATSPERT, ECSIT, MTMR4, PAGR1, CAPS2, ZMIZ2,
CSNK1E, PRDM4, ASPHD2, SIAH1, DUSP10, NOTUM, TTC3, MCF2L, SNAPC4, WDR54, MRPL57, NFXL1, AK9, DISP3, PCNT, KRTCAP3, DRC5, DNAL4, ADAMTS8, ZNF500, PRRC2B, HMCN2, ACE, LRBA, ZFAT,
BAZ2B, ST20-AS1, GAS2, SAMD11, PEX5L, CERK, BRSK1, MATCAP1, SLC60A1, ZNF776, GPR137C, ADCY5, NOTCH4, GTF2I, MYO18A, TRAPPC13, RAB39A, SGTA, DDN, LRRC24, KLC4, RTN3, NAA30, ID4, AZIN1,
SH2D6, THOC6, KLHL23, HAUS3, RAB6B, ACER2, DYRK1B, RBM18, DCAF16, SLC26A4, NRSN2, NAXD, TLL2, CLDN11, EIF4EBP1, NOXRED1, TGFB3, ZC2HC1C, FLRT1, DNAJC6, PGF, GATC, MFSD6, GRIN1, EPHX3,
MYL6B, MAP3K9, CDH23, BEX2, GPRIN3, AKAP9, SYT5, TARS3, AKAP6, KLHL15, BORCS8, ROGDI, TBC1D30, DLK2, TPPP3, PDE8B, ELAVL3, ERCC6L2, KIDINS220, DPYSL5, SLC25A4, CBR4, TSPAN13, RFC5, KLF7,
WNT8B, URB1-DT, SLC39A6, KCNIP3, FRMD3, PARD6A, GALNT16, C9orf163, REEP1, LYSMD1, PLEKHA1, MICU3, SMAD4, ISLR2, SPATA6L, CBX6, NABP2, LGI2, MED25, BAALC, DYM, TMEM169, H4C14, ANGEL1, AAGAB,
FAM27E3, AIRIM, LARP1, TSPAN5, HES6, DGKZ, FAM27D1, ATP2B2, CROCC, MASP1, PIH1D2, CITED1, ARPP19, MYEF2, RTL5, IFT38, GABARAPL3, ACVR2A, RTN4R, CATSPERE, PPIL1, KLHL11, KSR2, STRN4, PEF1,
SDHAF4, CCDC74A, STAB1, SLC25A39, CELSR3, ELAPOR1, FBLN7, MAPRE3, SPIRE2, ZDHHC11B, MACROD2, DICER1, BTBD7, IFT81, SLIT1, UBR3, MAGEF1, CLCN4, PPM1D, TUBB2A, ZNF189, CEP44, EPB41L3, FBXL16, CENPP,
DUSP26, PCDHGC4, VPS52, CSNK1G1, CD27, UQCC2, UBE2O, PGAM2, SPHK2, TP73, PRR14L, B4GALT2, H4C15, WAC, PTPRO, SGSM1, PEG10, PDXDC1, CFAP36, CERKL, TSGA10, EVL, SEPTIN14, SMIM17, ICA1L,
MAFB, RPL3L, WHR1, ZBTB46, SLC4A8, TRIM39, TIGD1, TMEM80, SRRM3, MORN3, ZDHHC13, RGS12, B3GALT4, DENND11, PAFAH1B3, UBXN10, IL17D, TFCP2L1, PKD1, CA7, NRXN2, ADNP, PDZD4, FRMPD1, RTCB,
RGS11, KLHL32, ZNF561-AS1, ZNF543, CKB, PRKAR1B, MTCL3, THBS4, ARL9, TLE5, PGBD5, CRMP1, SNAP47, RPS6KA5, DNAJC30, MACROH2A1, MAP6D1, RSPH4A, STRADA, C2CD4C, ARG2, NFASC, QPCT, RUBCN, ABCA5,
DNAJA4, NFAM1, HSD17B7, TAL2, H3C7, CA11, PRMT6, TRAPPC9, C1orf74, FAIM2, TM6SF1, CIB2, CTIF, SDR39U1, EXOC3-AS1, TCEAL2, TENM1, TBPL1, RAPGEFL1, NKAIN1, PDE6B, TMEM63C, SPAST, PRKG2, KANSL1L,
BICDL1, TSPAN11, DTD1, CCDC121, ATP6V0D1, SMIM13, KCNMB2, SVIP, ADAD2, GRK3, CASTOR2, ZSCAN23, ZNF629, CASC3, SAXO2, ARHGAP39, GABBR2, SINHCAF, CHST10, PJA1, MICAL3, KLHL27, DNAH2, FBXO15, SMIM22,
ZNF510, TRMT10B, LRRC46, SURF2, H3C14, ACACA, MLXIPL, H3C15, PRDM12, TMEM62, ATP8A2, GTPBP1, H2BC8, MED17, NSF, S100A5, SPATA33, RAP1GAP2, COQ8A, IQCN, DPY19L2, DACH1, HOXD10, MNX1, MAU2,
CD5, OLFM1, MLLT1, EPHA10, ZMYM2, SRP9, IRAK1BP1, STMN3, PROZ, VASH1, PASK, MRAP, PRKAG2, GPX2, SLC24A5, FAM227A, FAM43A, SLC35G1, CDH15, ATP6V0C, CSRNP3, ZRSR2P1, LRRC7, DAGLA, ZDHHC14,
KCNJ11, LIN52, CCDC28B, ZNF250, SRSF12, FAM131A, FEZ1, MTSS1, VN1R1, ESRRG, GLCE, AKR7A2, SBSPON, HSBP1, ISCA1, NBPF1, FBXO16, RASIP1, CSMD3, HS3ST5, POLR3F, CDC5L, LRRC47, PPP2R5B, INTU,
PNMA1, MRFAP1L1, NIPAL3, SYS1-DBNDD2, DHDH, MSL1, SLC25A29, HOXA7, TTI2, ZNF132, ATG2A, NPTXR, H2BC21, REPIN1, BORCS7-ASMT, PDCL, CTBP1, RIMKLA, MEST, LRRC75A, HSD11B2, NKIRAS2, HIVEP2, ZNF771, C2orf68,
AGAP3, SPATA17, RBPJ, TMEM240, PCP4L1, EOMES, SLC36A4, FGF12, EEF1A2, ADAM22, HTRA3, UTRN, RGS16, ZSCAN12, CNTN2, FMC1, PISD, ABCA3, NETO2, USP2, FOS, GSE1, AVL9, H2AC11, MRFAP1,
MYCBPAP, FAM184A, ARVCF, STARD7, ZFP30, GRM1, EXD2, FARS2, CFAP210, XXYLT1, IMPG2, KDM4B, LEKR1, MNT, NXPH3, LRRC4, PROSER3, LYSMD2, GPSM1, LGI3, UCK1, FRMPD3, TRAF7, ZNF774, GABRB3,
ARHGDIG, IQCK, COCH, THAP9, KCNB1, H4C5, SLC30A9, SANBR, DLG2, RETREG1, C2orf69, DOK4, CAND1, KCNJ12, PAN2, RXRB, LRTM2, GOLGA7, ACAA2, ARL10, OGN, TTLL7, COL22A1, SLC25A32, LRRC56,
ANKRD53, CHN1, C18orf32, EID2B, PRELP, LONRF2, YAE1, GNAT2, STUM, ZNF345, FBXO7, SPIN1, DTYMK, GLB1L3, INSM2, ZBTB12, H2AC8, HDGFL3, ZBTB7C, NUDT16L1, RELCH, UBE2S, RELN, CMSS1, PHKG1,
DUSP18, SMG9, RIC3, STK35, MAPK4, ZNF837, ILKAP, KIF5B, MFAP3, APOBEC2, EIPR1, DNAL1, PPP5C, TUB, RAB40B, FAXC, ZNF205, TUBB3, BICD1, ULK1, CCNB1IP1, OIP5, ZBTB26, PCDHB17P, LANCL2,
NOL4, TECTA, HRK, PCDHA10, SLCO5A1, PRDX2, MRNIP, NUDT14, AGPAT4, FAM78B, FARP2, SNN, APBB1, CELF3, TOMM40L, FAM216A, OTOGL, ELN, PCBP4, WDR5, SPTBN2, PAK3, GRIK5, SACK1F, CEP41,
PPP2R5D, ACYP2, CLDN3, TRAF3, MSH4, ACP1, ZNF446, ETV1, NELFE, PPP2R2C, TMEM177, INHBE, SAMD14, RAPGEF4, ZNF423, GNAL, PCNX2, ZNF32, SKIC2, GINS2, PIERCE2, BLMH, ENOPH1, RAB15, CDK2AP1,
NCAM1, NPTX1, MYRIP, FBXO3, ERBB4, RGPD5, RASD1, KDM1B, ATP6V1D, CYP4X1, ZRANB3, TERF2IP, PSMC3IP, TSPAN18, GIT1, SFT2D3, NDUFB11, INSM1, FOXD2, SSBP3, TIAM1, MESP1, PPAT, EFCAB12, GPANK1,
ZNF606, NSUN3, AUTS2, HSPB9, ZNF142, MLXIP, NPIPA8, SLC18B1, MMP24, CYB5A, IFT74, REEP2, SPIN3, EFCAB5, CASKIN1, LGR6, SOWAHA, LRRC66, PRR15L, HOXA9, REXO4, NDUFA5, ZNF24, TIGD5, HDHD2,
RPP25, DLX3, MAML1, LMO1, THAP4, FAM229B, FBXO43, ZNF708, HAGHL, RGPD3, STX1B, RAB3IP, DTNA, TTLL11, SMAP1, DCC, PCDHAC1, PHIP, B3GALT5, MAPK8IP3, TAGLN3, NCBP1, CPT1C, NRXN1, CENPBD1P,
PALM2AKAP2, COXFA4L2, PTPRK, ARID4A, MINAR1, IGSF9, ZFAND3, PAX5, DND1, CIMAP3, FAM161A, RNASEH2A, SLC1A2, DOCK3, POU3F1, ASPNAT, ELAPOR2, TRMT9B, CRY2, LMO3, PLPP7, TTLL13, TFDP1, OR2B6, ZNF514,
SIX3, VARS2, IQCH, GPR135, CRAMP1, CALN1, APLP1, CPNE9, NAB1, FGGY, UBQLN2, FGF9, SYT7, ARHGAP5, TIMELESS, SLC25A51, CEP112, EID2, TSPYL5, CFAP276, KPNA5, INTS8, RIBC1, ZNF488, PPP1R11,
EML5, KIAA1549, ENHO, CD14, BEX1, MLLT11, HSD17B6, DYNC1I2, KMT2C, PCDHA1, RAB9B, FBXL15, TET3, TRIM45, PTGER3, H2AC25, KNSTRN, NELFA, TMEM201, GNAS, UBE2D4, TNFRSF19, HDHD5, DPY30, IGFBPL1,
SETD6, CRTC3, SNAP25, CTNNBIP1, TCEAL7, ATPAF1, NR1I3, MTMR3, INPP5J, CDC7, TRIM55, ZNF512, PCDHGB7, MARCKSL1, ZNF395, RIMS3, SIRT2, AGAP7P, ADGRL3, SMAD1, FAM219B, GPHN, RIOK1, DNAJC14, ZNF540,
NBPF3, PLCD4, FOSB, ZNF616, FAN1, ADGRB3, BRD2, SYTL3, RMDN3, RASA4B, KBTBD11, SP3, NOCT, SPOP, PDLIM3, ADCK1, DNAJC18, NGRN, RNF44, NFKBIB, FAM47E, IFFO2, WEE2, KCNQ2, ATAT1,
TMEM232, BRD8, PNPLA7, CFAP157, BTBD2, PLXDC1, SHISA7, COMMD5, PNMA3, OSBP2, ZNF141, RAP2A, NINL, CAMK4, SUPT3H, ASCL5, GHRL, TSHR, BPHL, PSTPIP1, CCDC74B, FTCD, PTCH2, TANGO6, NME2,
TEX15, JAG2, MTCL2, PLPPR4, ZDHHC8, ZNF571, CXorf58, DNER, PTGR2, WRAP73, MTNAP1, ZNF487, BBS1, KIRREL2, AADAT, TDG, ARK2C, UCHL1, ABCC8, MGRN1, CDIP1, RRN3, STK32C, CCNT2, IVNS1ABP,
C1QTNF12, LSM1, AACS, FAM171B, PYGO2, SPA17, LOH12CR2, OGFRL1, TENM2, MARCHF10, POU2F1, CCHCR1, ZNF772, PRMT2, PFKM, ADAM11, LURAP1L, FAM149A, CACNA1G, TAF6L, SLC66A2, ATP6V0A1, ZNF33B, ACVR1B, RAC3,
FBXW12, PTPRU, CXXC5, RP1L1, ZKSCAN2, CACFD1, CACNB1, CXXC4, FBXO42, FAM13C, AP4M1, ENDOG, IGFN1, JMY, CEP170, ADAMTS2, TRIM46, THAP2, INSL3, ZNF71, ING5, LSM14B, LCMT1, VWDE, FOXG1,
CECR2, FRMPD2, SYT11, WDR90, CNOT6, DOLPP1, PYCR1, SPTB, USP37, GRIA2, C3orf80, HDAC5, KANK4, SPECC1L, MAST2, CFAP91, PPFIA2, CADPS, HDGFL2, PPID, SMPD4, KCNK10, CORT, LRRC20, ADRA2B,
DNAJC12, STX12, CYTH2, RASGEF1B, HECTD3, RNF183, SCG5, B3GALT1, AHI1, RBM14-RBM4, PDIA2, RAB36, SDAD1, TRMT11, WNK2, PLA2G12A, AGPAT1, TSNAXIP1, TMEM97, C17orf100, PCDHB5, RTN2, FAM27C, FRS3, TUBA3D,
SUN1, LINC01551, PRR3, FUT2, ZNF714, DCDC2B, CADM3, ICA1, MAP1A, ATAD3C, SPATA25, NTNG2, ODAD3, STMN2, C14orf132, PTPRN2, GAREM1, CABP1, STPG1, ADGRB1, WNT9A, GUCY1A2, BEST4, PAICS, C11orf65,
DENND1A, TMEM190, TMSB15A, FAM218A, C6orf58, HCN3

Low expression (897):
ASMTL, PLIN3, TRIM5, HLA-E, REST, LMF1, GPR108, PHLDB3, TRIP10, DYRK4, CNN2, RAP2B, BCL2L12, FCRLB, FAM111A, APOOL, UPRT, NPHP3, FEZ2, TRIM21, RAP2C, ZDHHC3, SLC8B1, ZNF217, SP100,
PGAM1, STYX, NOTCH1, FGFR1OP2, SATL1, PCLAF, QKI, FAM114A2, TMEM256, PGAM4, UMAD1, NPC2, NFKB2, EDEM1, NBPF10, GOLT1B, ERI1, HLA-C, ATP8B3, HIPK3, SUCLG2, TLN1, ZFAND6, ARHGAP1, WBP1L,
MTMR12, ANXA11, LRRC8E, STIM1, TM7SF3, SEC23IP, NUDT2, IFIT1, MYD88, SNAP23, LYSMD3, CCDC174, STX8, SP140L, PLEKHA2, RELB, ACADSB, RAB5A, ITPR2, CALU, ERGIC2, MAGT1, ETHE1, LRP10, SLC16A13,
OTUD6B, PDCD6IP, TEP1, VMA21, TMPPE, CGGBP1, RRAS, MAN2B1, PLEKHO2, CMTM6, HEMK1, RAB11FIP2, POLD4, TRIM56, CCNYL1, PLA2G15, TAOK3, TMEM63A, AKAP10, MYL12A, HADHB, SFT2D1, TMEM41B, STRN, M6PR,
BLVRB, P4HA1, PFN1, USP20, OCEL1, AP3B1, DNAJC8, SLC12A4, WAPL, RHOG, TMEM43, RAP1B, NQO2, ZNF267, MOSPD2, LASP1, NXT2, COQ10B, CTDNEP1, RHOA, IKBKB, DTX4, SERINC5, LCAT, SLC20A2,
ZDHHC6, LAMTOR2, SERTAD1, FHIP2A, ARPC5, ADIPOR2, RSU1, CTSC, TPP1, EPHB4, GM2A, SPSB2, SH2D3A, IARS2, TMBIM1, MCFD2, EEF1AKMT2, SFT2D2, ITSN2, ZFP36, DECR1, MICB, SLC35F5, THUMPD3, ERLIN2,
LAMP2, HMGN5, SLMAP, STIMATE, SP110, NUMB, BPNT2, SAMD8, NME6, EFCAB14, FYCO1, RECQL, ARHGAP18, ZFP36L1, OPN1SW, TRIM6-TRIM34, RAB32, BCL3, MTM1, ELF1, SH3BGRL, MBTPS2, FHOD1, SHLD2, MTRF1,
RHOC, NCOA3, TMOD3, CCDC9, TRAF6, ARPC1B, SERTAD3, RBSN, STAM2, SLC26A6, RPL15, MALT1, OSTM1, ECD, VAMP1, ADA, CALR, TACC1, NBN, MIMS1, TAP1, ETNK1, SHC1, MAN2A1, RBIS,
UFM1, EIF3A, TNFRSF1A, PPP4R2, VCPIP1, GLUD2, QARS, CIB1, ACTR2, CHRNB1, NR1H2, SMAD3, ILK, IFIT3, HPS3, OXA1L, RNF139, SEC23A, MOB1A, KIF20B, NOTCH2NLA, SAT1, EML3, WDR1, TIGAR,
CNIH4, CUTC, RILPL2, RFT1, CLN5, MYADM, HLA-B, ALG8, TMEM109, FAH, NOD1, CDC73, PGGHG, USP51, FBXW10, GGN, CLDND2, TRIM38, RNASE4, SPIN4, HOMER3, FAF1, CLIC1, ACAP1, TREX1,
HLA-G, ANG, LIMD1, DTX2, PYROXD1, CASP7, IKBKE, RB1, ARL8B, SLC66A3, ST3GAL1, TM9SF3, USP25, CTDSP1, CRTAP, R3HCC1L, SLC35D1, ACAA1, SEC24C, TMBIM4, CASP8, PSMB9, GADD45B, ATXN7, SECISBP2L,
TK1, RPS20, BORCS8-MEF2B, TRMT112, GBP3, ITGA5, DNAJB14, CRLF3, FNDC3B, TMEM248, WDR82, XPC, ARHGEF1, CWF19L1, NGLY1, SLK, DPH3, COX10, MRPS35, VSIG10L, REEP6, CHMP2B, CACUL1, EDEM2, NOTCH2,
WBP4, SHISA5, NHLRC3, ECI2, SIDT2, BCAT1, CALCOCO2, HLA-F, STAT6, RPL22L1, CD164, CDCA3, RARA, KCTD20, MANBA, ARHGEF9, EMC3, NUP88, BRK1, VAMP7, TGFB1, ACADVL, GLRX2, IRF3, CTBS,
GLB1, MITD1, GNG5, SHCBP1, VPS13B, ZC3HAV1, MYO9B, TM2D2, RAB5C, ISY1-RAB43, MTMR14, NAT1, CD9, RASA2, MR1, CHP1, WWP1, NPC1, SCO1, KLHL5, KIN, FLII, RNF181, ABCC2, TAF12,
PSMD6, CAPN12, CLEC11A, LBX2, COXFA4L3, AZGP1, HOXB9, UGGT1, EXOSC1, HSPB1, PIGB, BCAP29, ARIH2, CTAGE9, TIAL1, RBM5, PMM1, SUMF1, TIMP1, CD99, STX4, RIPK2, SOAT1, DCLRE1C, NOC3L,
STX16, ZNF18, AJUBA, PRX, ELK3, CD109, TMED9, EIF2S3, DHRS7B, VMP1, GTF2E1, MLEC, DNPEP, MCM10, HSP90B1, KLHL20, CAPG, DERL2, KCTD11, SAMM50, IFITM2, MRPS16, TNFAIP3, STK4, RNFT1,
VPS13D, CAP1, LINS1, WASHC2A, ZYX, GTPBP4, PIP4K2A, ARPC2, CBL, SAP30BP, PACSIN3, LRRFIP2, STK3, IKBIP, RAB8B, SLF2, XPNPEP1, FLVCR2, HPS5, GLUD1, UBE2E1, SLC30A7, CHCHD7, SLC25A23, DQX1,
GALNT4, SACM1L, GNG5B, ANO6, ATXN3, ELP3, ATE1, TSC22D4, MICA, AEBP2, WASHC2C, ACO1, ARFGEF1, ARL6IP5, THOC7, EOGT, ABHD15, BAP1, MRPL15, METTL6, COMMD3-BMI1, ALG10B, OSBPL3, NBPF15, KIAA0319L,
ACSS2, RNASET2, ABCC9, SH3RF2, HLA-DOB, TLR3, FBXO17, CHURC1-FNTB, TNFSF9, HS3ST3A1, SAMD9L, HOXC6, STEAP1, NEDD4, SHQ1, FLNA, PPRC1, TNFRSF10B, MED21, USP19, HPS6, HPS1, PLEKHG2, DENND6A, TLR9,
NFKB1, SUGT1, NUP43, ACOT9, ZDHHC16, NT5C2, CFLAR, RNF13, SYPL1, ISG15, PPIB, MRTFA, ARPC4, OSBPL11, CTDSP2, POC1A, CDADC1, ARHGAP19, NDRG2, SWAP70, MLH1, TNKS2, UBE2L6, NEDD8, BORCS7,
PTEN, FRG1BP, CCDC159, OSTF1, SF3B4, CPNE2, DLEU2L, DRG2, BST2, PPP1R3B, WDR81, DNAJC13, LDAF1, RBM17, VTI1A, XYLT2, RRAGC, MAML2, ERLIN1, LRRCC1, CYB561D2, TMPRSS9, GOT1, PLEKHF1, CTNS,
LEPROTL1, ADPRM, LIPA, REEP4, GLA, HDAC1, ADAM8, TRMT2B, GALNT10, PCOLCE, MAP3K8, NAGA, SP140, EFCAB11, RPS27L, IFITM3, ATRIP, RAF1, STT3B, ZNF101, C20orf96, WASHC5, TUBGCP5, UBA7, NADSYN1,
RDH10, ALPK1, NRBP1, RO60, RREB1, USB1, HIPK1, TMEM185A, RMDN1, SLC10A3, MAP2K4, RNASEK, ATP5MK, MARCHF2, APEH, PDHA1, ST13, SLFN12, CXCL2, HOXB3, ARHGEF35, VMO1, FBXO27, SGK2, OASL,
YBX2, IL18, CFI, HOXC9, STEAP1B, CCR7, CCL5, CARD16, HOXC10, C3orf38, DENND10, NBPF14, VAMP3, MSN, CDK2, IFITM1, C17orf107, HSD17B12, HMG20B, EIF2AK4, RPL26, TRAIP, KCTD9, FNBP1, PCGF6,
TAF1, TAGLN, DNAJC21, STRADB, PTPN11, ZNF511, SNX8, ACTR3, HDAC7, DARS1, DROSHA, BMAL1, ERICH1, HIF1AN, APOBEC3D, GORASP1, TVP23C, SLC25A26, ATL3, XPNPEP3, FAM199X, ACTB, COMMD3, TEX264, NADK2,
CPT1A, LSM3, IPO7, CCDC134, CEBPA, KDM5A, GXYLT1, TMEM102, UNC50, XRCC6, GBE1, SHKBP1, BRWD3, BORA, SHFL, ORAI3, NABP1, TTC31, ITPR1, ABCB10, BHLHE40, SIPA1, SPACDR, MRPL24, STAT2,
COPS5, LGALS1, EPOR, DNAJC3, HEATR5A, PLEKHA4, MPG, NLGN2, PBXIP1, FHIP2B, KRABD4, CYP4F11, PPIAL4D, KRT16, KANK3, CD96, IL3RA, SIGLEC10, BECN1, PDIA4, SLC25A30, AHSA2P, TESK2, TUBGCP2, PARP11,
NOP2, ADGRE5, SPCS1, ZDHHC5, MED11, ICAM3, ERMARD, ANKRD28, NRBF2, BTBD19, TMF1, GALNT2, RAB29, FCHSD1, NECAP2, IDE, OXNAD1, CREG1, IDUA, RBM3, TRIM34, OTULIN, ANXA7, TLR1, INTS13,
DLC1, CMAS, AHNAK, BCL10, UGGT2, MTFR1, GP1BA, TM4SF19, CLP1, SLC25A20, PPP1R9B, PLOD1, OSGIN1, NSUN2, SYVN1, PRR13, TCAF2, PIK3R1, TCTN3, C9orf78, EHBP1L1, TWF2, B2M, EMP3, IRAK4,
ANAPC13, FGFRL1, MRPL43, TGFBR2, IRF1, BARD1, RFXANK, GBF1, VSIR, L3MBTL3, CD58, ABHD4, SART1, TNFAIP8, ETV4, YJEFN3, CAT, FLT3LG, CARNMT1, S100A11, CHMP4B, DCTN3, KAT2B, CCDC12, GORAB,
CHCHD1, TNIP1, SRP72, NINJ1, ACTR8, ZNF75D, TWSG1, CARD6, CLCF1, ETV5, CHSY1, MKNK1, FBXO24, MBNL1, RPA1, RAD18, TMCO4, PDP1, WIPI1, INPP5A, BIN2, LRG1, CFAP73, HPD, IKBKE-AS1,
ABHD12B, SELL, VSIG2, JPH2, FOXH1, IGFLR1, FBXW2, GNAI2, RAB43, OXSM, TARS1, APOBEC3F, PEX2, SLC38A9, TMEM39A, EMG1, SLC26A1, DYSF, CROT, CRBN, ARMH3, POFUT4, FCF1, SELENOS, MRPS28,
RNF170, IFFO1, EHD2, GIT2, CCDC102A, MOV10, PLAUR, FAM149B1, AP3S1, TXNDC17, ASH2L, KIF13B, MMS19, TLR6, PPP3CC, METRNL, TAF1D, SMCO4, HVCN1, STEEP1, VDAC2, PLCD1, VAMP5, COPS7A, UXT,
SCX, ADGRE2, NBPF8, ZNF384, SLC61A1, EXOSC8, ANXA1, ATOSB, TRAPPC1, DNAH1, TBC1D5, ETV6, HACL1, DGKQ, IFTAP, APOBEC3C, SEMA7A, PGM1, ANO10, PCSK4, C22orf46P, KIF1C, FYRD1, PTPRB, HMBOX1,
CDKN3, ARHGEF11, VCL, TRAM2, CCNB3, YTHDF3, ARHGEF18, FRRS1, CDC123, APOL6, PIK3CA, ANKRD40, CHURC1, IRF9, PARP14, MBOAT1, ZNF281, IL10RB, CKS1B, RUNX1, PPFIBP1, APEX2, RNF169, NHLRC2, ARHGEF3,
VEGFC, TAF7L, TMEM156, TNF, SLC34A3, KRT13, PHOSPHO1, ZNF311, HOXB4, IGLON5, TEX29, TEX56P, CYSLTR1, TXK, GYG2, HOXB6, CFHR1, HOXB7, YWHAG, CYB5R3, WDR91, NBPF11
